# indomethacin

Organism: Homo sapiens
Source: DSigDB
Evidence: approved drug, PubChem bioassay activity

Targets (23):
- ABCB1 (ATP binding cassette subfamily B member 1)
- ABCC1 (ATP binding cassette subfamily C member 1 (ABCC1 blood group)): IC50 12.0 uM
- AKR1C2 (aldo-keto reductase family 1 member C2): IC50 36.53 uM
- AKR1C3 (aldo-keto reductase family 1 member C3): IC50 0.1 uM; IC50 0.73 uM; IC50 4.1 uM
- ALOX5 (arachidonate 5-lipoxygenase): IC50 7.0 uM
- AR (androgen receptor): EC50 0.00014 uM
- CXCL8 (C-X-C motif chemokine ligand 8): IC50 0.05 uM
- CYP1A2 (cytochrome P450 family 1 subfamily A member 2)
- CYP2C19 (cytochrome P450 family 2 subfamily C member 19)
- CYP2C9 (cytochrome P450 family 2 subfamily C member 9)
- CYP2D6 (cytochrome P450 family 2 subfamily D member 6 (gene/pseudogene))
- CYP3A4 (cytochrome P450 family 3 subfamily A member 4)
- DHRS9 (dehydrogenase/reductase 9): IC50 14.0 uM
- GLO1 (glyoxalase I): Ki 24.0 uM; Ki 24.4 uM
- HPGD (15-hydroxyprostaglandin dehydrogenase)
- PPARG (peroxisome proliferator activated receptor gamma): Potency 1.9613 uM; Ratio Potency (uM) 2.75357 uM; Potency 2.7536 uM; Ratio Potency (uM) 3.62421 uM
- PTGDR2 (prostaglandin D2 receptor 2): Ki 0.05 uM; EC50 0.389 uM; Ki 8.0 uM
- PTGES (prostaglandin E synthase): IC50 40.6 uM
- PTGS1 (prostaglandin-endoperoxide synthase 1): IC50 0.005 uM; IC50 0.015 uM; IC50 0.02 uM; IC50 0.0282 uM
- PTGS2 (prostaglandin-endoperoxide synthase 2): IC50 0.01 uM; IC50 0.036 uM; IC50 0.048 uM; IC50 0.049 uM
- SLC6A3 (solute carrier family 6 member 3)
- SLCO1B1 (solute carrier organic anion transporter family member 1B1): IC50 12.0 uM
- SLCO1B3 (solute carrier organic anion transporter family member 1B3): IC50 41.0 uM
